Transcription factor: Zbtb38 (zinc finger and BTB domain containing 38)
Species: Mus musculus
Database: TFLink, small-scale evidence

Targets (1):
- Myog (myogenin): inferred by curator [TRRUST]; PMID 29087512, 21625269
